Organism: Mus musculus
Source: Rat Genome Database disease ontology annotations
Evidence codes: IAGP association of genotype and phenotype; IMP mutant phenotype; ISO sequence orthology

Genes annotated directly (31):
- Adrb1 (adrenergic receptor, beta 1): ISO PMID:1648674
- Apob (apolipoprotein B): ISO PMID:11903341
- Bambi (BMP and activin membrane-bound inhibitor): ISO PMID:23168040
- Bmp4 (bone morphogenetic protein 4): ISO from ClinVar PMID:25741868
- Col4a1 (collagen, type IV, alpha 1): ISO from ClinVar PMID:19344236
- Col9a1 (collagen, type IX, alpha 1): ISO from ClinVar PMID:28492532
- Dmd (dystrophin, muscular dystrophy): ISO from ClinVar PMID:25741868
- Egfr (epidermal growth factor receptor): IMP PMID:10700187
- Egr1 (early growth response 1): ISO PMID:15597579
- Eln (elastin): ISO from ClinVar PMID:10190538; ISO PMID:11175284
- Eno3 (enolase 3, beta muscle): ISO PMID:8594891
- Esr2 (estrogen receptor 2 (beta)): ISO PMID:15533858
- Idua (iduronidase, alpha-L): ISO from ClinVar PMID:11735025
- Jarid2 (jumonji and AT-rich interaction domain containing 2): ISO PMID:18805276
- Lgals3 (lectin, galactose binding, soluble 3): ISO PMID:15520318
- Mir210 (microRNA 210): severity, ISO PMID:24626394
- Mmp1a (matrix metallopeptidase 1a (interstitial collagenase)): ISO PMID:15780799
- Mmp1b (matrix metallopeptidase 1b (interstitial collagenase)): ISO PMID:15780799
- Nfatc1 (nuclear factor of activated T cells, cytoplasmic, calcineurin dependent 1): severity, ISO PMID:23578508
- Nppc (natriuretic peptide type C): ISO PMID:17709640
- Ogt (O-linked N-acetylglucosamine (GlcNAc) transferase (UDP-N-acetylglucosamine:polypeptide-N-acetylglucosaminyl transferase)): ISO PMID:22128088
- Ppp3cb (protein phosphatase 3, catalytic subunit, beta isoform): ISO PMID:15533858
- Ptpn11 (protein tyrosine phosphatase, non-receptor type 11): IMP PMID:10700187
- Slc17a5 (solute carrier family 17 (anion/sugar transporter), member 5): ISO from ClinVar
- Sp7 (Sp7 transcription factor 7): severity, ISO PMID:23578508
- Tnf (tumor necrosis factor): IAGP from MouseDO
- Tnfrsf11b (tumor necrosis factor receptor superfamily, member 11b (osteoprotegerin)): ISO PMID:20211333
- Trio (triple functional domain (PTPRF interacting)): ISO from ClinVar PMID:25741868
- Ttn (titin): ISO from ClinVar
- Vdr (vitamin D (1,25-dihydroxyvitamin D3) receptor): ISO PMID:11359741
- Vwf (Von Willebrand factor): ISO PMID:26705879

Further genes annotated to more specific terms (268):
Tbca, Abcc9, Ndufb11, Txnrd2, Hey2, Akap6, Kcnj5, Cyp1a1, Slc20a1, Puf60, Src, Myom1, Tgfb1, Dnajc30, Enpp1, Slc22a5, Rit1, Nkx2-5, Pex6, Hbb-b1, Hmox1, Tubb5, Naa15, Trim63, Myl4,
Hfe, Igf1r, Coa6, mt-Th, Klhl41, Eif4h, Nmnat2, Trp53, Myl2, Acad9, Myoz2, Dlg4, Emd, Pln, Slc30a5, Vcl, Atpaf2, mt-Tl1, Ttr, Mybphl, Prdm16, Ctsl, Cyp2e1, Tnnc1, Casp3,
Icam1, Tpm1, Pomc, Nebl, Cd40lg, Cyp1b1, Raf1, Ilk, Kcnq1, Braf, Agt, Myh7, Myc, Mybpc3, Nexn, Cc2d2a, Fasn, Myl7, Casr, Kcnh2, Fhl1, Ndufs1, Pepd, Meis2, Asxl3,
Fxn, Nme1, Atp5po, Jph2, Adgrl4, Ephx2, Ankrd1, Lrp2, Cacna1c, Gtf2i, Uqcrc1, Col4a4, Gja5, Tbx20, Adm, Edn1, Smad6, Gjd2os, Tsc2, Slc19a2, Fzd3, Polg, Cep290, Cav1, Ndufs2,
Limk1, Calm3, Cplane1, Fkrp, Acacb, Ldb3, Lamp2, Igf1, Lox, Gla, Ctnnb1, Tmem70, Frzb, Trmu, Tcap, Cd36, Fbxo32, Sco2, Mmp9, Casq2, Gtf2ird1, Fbxw4, Rassf1, Dsc2, Yy1,
Kcnj2, Capn2, Nf1, mt-Tk, Etfdh, Ncf1, Spop, Fnip1, Lat2, Hspd1, Ace2, Cacnb2, Pmpca, Gjb3, Nppa, Ahr, Alpk3, Cs, Npm1, Akt1, Tmem43, Actn2, F5, Klhl24, Map1lc3a,
Tnnt2, Traf6, Mib1, Mir451a, Hesx1, Ren2, Nsd2, Calr3, Cryab, Kcne1, Retn, Trpm4, Dtna, Vars2, Mlxipl, Ptpn1, Fzd9, Cox15, Irf9, Dsg2, Pkp2, Clip2, Dnmt1, Scn5a, Lpl,
Gtpbp3, Idh2, Rnf123, Ins2, Notch1, Il6, Bcl2, Gaa, Shoc2, Kcnq2, Rbm20, Baz1b, Map2k2, Xirp1, Fhod3, Tnni3, Ryr2, Elac2, Akap9, Cacna1d, Becn1, Taf10, Myh7b, Coa5, Myl3,
Mto1, Mylk2, Aars2, Pth, Oxtr, Gata5, Myl9, Prkag2, Mtpn, Sos1, Bag3, Des, Map3k7, Nipbl, Pgap3, Hcn4, Ucn, Csrp3, Tbx1, mt-Ti, Ank2, Bud23, Rcc1l, Agk, Alms1,
Pccb, Mir208b, Lama4, Nppb, Scnn1b, Timp2, Ighe, Actc1, Hspb1, Myo6, Pkd1, Ptgs2, Agl, Sgcd, Corin, Jup, Fkbp6, Naa10, Slc25a4, Mypn, Myh6, Kat8, Slc9a1, Lmna, Celsr3,
Col1a2, Tmpo, Htr2b, Plcb4, Ctnna3, Mmp2, Cma1, Dll4, Ctf1, Lztr1, Pdlim3, Pla2g6, Cav3, Fads2, Dsp, Obscn, Nfia, Flnc

Disease: aortic valve stenosis
An aortic valve disease that is characterized by narrowing of the heart's aortic valve opening.
Identifier: DOID:1712
Synonyms: aortic stenoses; aortic stenosis; aortic valve stenoses; AS; rheumatic aortic stenosis; rheumatic aortic valve stenosis
Parent terms: is a aortic valve disease; is a Ventricular Outflow Obstruction
Child terms with annotated genes: supravalvular aortic stenosis (23); subvalvular aortic stenosis (243); Calcification of Aortic Valve (15)
